Organism: Mus musculus
Source: Mouse Genome Informatics, Mammalian Phenotype annotations of single-gene genotypes

Genes whose perturbation gives this phenotype (7):
- Slc2a1 (solute carrier family 2 (facilitated glucose transporter), member 1): Slc2a1<tm1Dcdv>/Slc2a1<+> PMID:16497725; Slc2a1<Rgsc200>/Slc2a1<+> PMID:31399478
- Mgat4a (mannoside acetylglucosaminyltransferase 4, isoenzyme A): Mgat4a<tm1.1Jxm>/Mgat4a<tm1.1Jxm> PMID:16377570
- Mir148a (microRNA 148a): Mir148a<tm2942.2Arte>/Mir148a<tm2942.2Arte> PMID:33336366
- Hkdc1 (hexokinase domain containing 1): Hkdc1<tm1a(KOMP)Wtsi>/Hkdc1<+> PMID:27459389
- Plaat3 (phospholipase A and acyltransferase 3): Plaat3<tm1.1Hsul>/Plaat3<tm1.1Hsul> PMID:19136964
- Txnip (thioredoxin interacting protein): Txnip<tm1.1Road>/Txnip<tm1.1Road> PMID:18322014
- Foxk2 (forkhead box K2): Foxk2<tm1.2Sven>/Foxk2<tm1.2Sven> PMID:30700909

Further genes annotated to more specific terms (32):
Ralgapa1 Rtn2 Ppp1r3a Prkab2 Cpt1c Prkaa2 Steap4 Plin5 Lipe Serpina3c Ceacam2 Ppp1r3c Trarg1 Mad2l1bp Pparg Pik3r1 Tbc1d4 Cd36 Prkaa1 Col5a3 Akt2 Sesn2 Enho Slc2a4 Ank2
C2cd5 Tnks2 Ins2 Thra Cebpa Sik2 Arfgef3

Phenotype: decreased cellular glucose uptake
reduced ability of a cell to take in glucose from the environment
Identifier: MP:0003926
Synonyms: impaired cellular glucose import; impaired cellular glucose uptake
Parent terms: is a abnormal cellular glucose uptake
Child terms with annotated genes: decreased adipocyte glucose uptake (19); decreased muscle cell glucose uptake (26)
